CASP10
Homo sapiens, Harmonizome dataset MSigDB Cancer Gene Co-expression Modules

caspase 10, apoptosis-related cysteine peptidase. This gene encodes a protein which is a member of the cysteine-aspartic acid protease (caspase) family. Sequential activation of caspases plays a central role in the execution-phase of cell apoptosis. Caspases exist as inactive proenzymes which undergo proteolytic processing at conserved aspartic residues to produce two subunits, large and small, that dimerize to form the active enzyme. This protein cleaves and activates caspases 3 and 7, and the protein itself is processed by caspase 8. Mutations in this gene are associated with type IIA autoimmune lymphoproliferative syndrome, non-Hodgkin lymphoma and gastric cancer. Alternatively spliced transcript variants encoding different isoforms have been described for this gene. [provided by RefSeq, Apr 2011] (NCBI Entrez Gene Database, 843)

Link: http://www.broadinstitute.org/gsea/msigdb/cards/MORF_CASP10
Set type: co-expressed gene
Association: gene-gene associations by co-expression of genes across collections of microarray samples
Measurement: gene expression by microarray or RNA-seq

Genes (117):
ABCB10, ABCB9, ABCC8, ABO, ADCY3, AOC4P, AQP7, ARL3, ATP6V0A2, ATP8B1, BMP10, BNIP1, C1orf216, CASP10, CELA2B, CFH, COX6A2, CRHR1, CYP11A1, CYP2E1, DNAJC16, DPT, DRC3, DTX4, ELAVL2,
EPHB2, ERCC4, ESR1, FIG4, FLT1, FNTB, GJB5, GLE1, GNPAT, GPLD1, GPR18, GPR3, GRIK5, HOXD4, HSD17B3, HTR7, IFT27, IGKV7-3, IKBKE, IL13, IL16, IVL, KCNA5, KCNJ6, KLHL18,
KRR1, KRT33A, KRT86, LY9, MAGEA9, MC5R, MDM2, MFN1, MLLT10, MSH3, MSL3, MSX1, NEUROD2, NF1, NFAT5, NOS2, NPFF, NR1I2, NTNG2, NXPE3, OPLAH, OPRL1, OSBP, P2RY10, PAX9,
PAXIP1, PGM3, PIGB, PIGR, PIK3C2A, PIK3CB, POU6F1, PRKACA, PVR, RAD51D, RPS6KA5, RREB1, RXRG, SGPL1, SIM2, SLC16A5, SLC18A1, SLC22A6, SLC2A1, SLC33A1, SLC46A3, SLC4A3, SLC6A11, SP140, STK17A,
SULT2B1, SULT4A1, TBC1D22A, TBX19, TBX5, TFDP2, TMEM11, TMPRSS6, TRIM24, TSSK2, WBP4, WT1, ZBTB22, ZBTB40, ZNF266, ZNF500, ZNF592
